Organism: Saccharomyces cerevisiae S288C
Source: Saccharomyces Genome Database phenotype annotations

Genes whose perturbation gives this phenotype (1):
- PGC1 (phosphatidylglycerol phospholipase): null, classical genetics PMID:16172116

Phenotype: utilization of phosphorus source: normal (glycerophosphocholine | glycerophosphoinositol)
Parent terms: is a utilization of phosphorus source: normal
